Organism: Homo sapiens
Source: Enrichr library Rare Diseases AutoRIF ARCHS4 Predictions
Set type: genes associated with a disease
Resource: https://amp.pharm.mssm.edu/geneshot/

Genes (200):
CBS, BCAR1, NOP9, MEGF8, KHSRP, CERS2, DVL3, RRBP1, OBSL1, MOGS, GTF3C1, PLCB3, PRRC2A, AKT1, ACTN4, ARFGAP1, ZBTB12, SLC1A5, ATXN2L, SENP3, AKT1S1, FUS, SLC12A4, SMARCD1, TJP2,
SMG5, CEP170B, SMPD4, SH3PXD2B, PHRF1, WWC2, HNRNPL, ATN1, CNOT12, GANAB, PTPRF, IRS1, LAMA5, VARS1, NDST1, SLC4A2, SSRP1, DDB1, GLUD1, TEAD2, C4A, TRAF7, COL18A1, RTKN, TRIM28,
ZC3H7B, MYBBP1A, TTYH3, YAP1, SEC16A, PLXNB2, ACIN1, PRPF8, NECTIN2, TCF3, GATAD2A, SERPINH1, DAG1, NFE2L1, LLGL1, SLC7A1, TRRAP, EIF3C, TMEM63B, TEAD3, SLC39A14, LONP1, PRKCSH, LZTS2, LMNB2,
BSG, SLC39A7, CTNND1, ERF, POR, PCYT2, FOXP4, EEF2, EIF3B, U2AF2, FGFR4, PIK3R2, TBC1D16, EIF4G1, GPR107, CCAR2, AP3D1, KPNB1, MYO1C, PCNX3, CHERP, LRP5, ANKRD52, ZNF664, ICMT,
MLEC, LARP1, INCENP, HDLBP, CHPF, SCRIB, PRRC2B, JPT2, SCAF1, SREBF2, TAF15, SELENON, AHCY, CAD, GCN1, TAOK2, GPT2, NHSL3, MAZ, HNRNPUL1, CBX2, EPHX1, HCFC1, UBA1, HUWE1,
KDM5C, LSS, FKBP10, PC, RAD23B, HYOU1, VAV2, PRPF19, PLCG1, SNX33, TM9SF4, NELFB, FADS2, PSMD3, SH3BP4, SEC61A1, PDIA4, FBXL19, IPO7, F2, NT5DC2, PTMS, PTPA, PTBP1, CPSF1,
MGAT4B, MTA1, ABL1, AJUBA, ZNF768, PTK7, SMO, ITGB5, FRAS1, CTNNA1, CARM1, CDC42EP1, CLUH, NCOR2, BAG6, SPINDOC, LRRC59, PRR12, NACC1, SACK1H, ILF3, KDELR1, STRN4, NOMO1, KIFC1,
PLXNA1, UPF1, HDGF, ARHGAP35, CHD4, INTS1, ALDH4A1, SNRNP200, DDR1, CDC42BPB, AGRN, AFDN, FUBP3, EPHB4, RCC2, SLC25A10, UBFD1, LAMB2, P4HB, ATRN, DHCR7, SUPT6H, PLXNB1, LSR, INPPL1

Gene set: Craniorachischisis
